Relations of Homo sapiens SCRIB in curated interaction databases, through Pathway Commons

SCRIB interacts with ABCC4 (IntAct) [PMID 24550280]; ACE2 (IntAct/BioGRID) [PMID 34835087, 888800000366]; ACTB (BioGRID) [PMID 34079125]; ACTN1 (IntAct) [PMID 24550280]; ACTN2 (IntAct) [PMID 24550280]; ACTN3 (IntAct) [PMID 24550280]; ACTN4 (IntAct) [PMID 24550280]; ADAM22 (IntAct) [PMID 24550280, 29144123, 30126976]; ADAR (IntAct) [PMID 23853584]; ADRA1D (IntAct) [PMID 24550280, 26617989, 27382054]; AFDN (BioGRID) [PMID 34079125]; AKAP1 (IntAct) [PMID 29144123, 30126976]; ANKRD50 (IntAct) [PMID 24550280]; ANLN (BioGRID) [PMID 31586073]; APC (IntAct/BioGRID) [PMID 16611247, 29144123, 30126976]; ARHGEF15 (BioGRID) [PMID 32203420]; ARHGEF16 (IntAct/BioGRID) [PMID 29144123, 30126976, 32203420]; ARHGEF26 (IntAct/BioGRID) [PMID 32203420]; ARHGEF6 (IntAct/BioGRID) [PMID 26617989, 33961781]; ARHGEF7 (IntAct/BioGRID/HPRD) [PMID 15182672, 15975580, 19041750, 19555689, 21132015, 24550280 and 4 more]; ARL13B (BioGRID) [PMID 35844135]; ASNSD1 (IntAct) [PMID 29144123, 30126976]; ATAD2B (IntAct) [PMID 24550280]; ATP2B1 (IntAct) [PMID 29144123, 30126976]; ATP2B2 (IntAct) [PMID 29144123, 30126976].
SCRIB interacts with ATP6V1G1 (IntAct) [PMID 23853584]; AXL (BioGRID) [PMID 35022314]; BRD1 (BioGRID) [PMID 31753913]; C11orf52 (BioGRID) [PMID 34079125]; C1orf226 (BioGRID) [PMID 33961781]; C5AR2 (IntAct/BioGRID) [PMID 28298427]; CAV1 (BioGRID) [PMID 34079125]; CCDC8 (BioGRID) [PMID 24711643]; CCNF (BioGRID) [PMID 36114006]; CDC42 (BioGRID) [PMID 31871319]; CDC5L (IntAct/BioGRID) [PMID 20467437]; CDH1 (IntAct/BioGRID) [PMID 21701506, 25468996]; CENPC (IntAct) [PMID 23853584]; CEP170 (IntAct) [PMID 35709258]; CEP170B (BioGRID) [PMID 33961781]; CEP19 (IntAct/BioGRID) [PMID 26638075]; CFTR (IntAct/BioGRID) [PMID 26618866, 36012204]; CHMP4B (BioGRID) [PMID 31586073]; CIC (BioGRID) [PMID 29844126]; CIT (BioGRID) [PMID 31586073]; CLEC18A (IntAct/BioGRID) [PMID 26186194, 28514442, 33961781]; CLK3 (IntAct/BioGRID) [PMID 23602568, 28514442, 32707033, 33961781]; CNPY3 (IntAct/BioGRID) [PMID 26186194, 28514442, 33961781]; CPNE8 (IntAct) [PMID 29144123, 30126976]; CPSF4 (IntAct) [PMID 23853584].
SCRIB interacts with CPVL (BioGRID) [PMID 33961781]; CRHR1 (IntAct) [PMID 29144123, 30126976]; CTNNA1 (BioGRID) [PMID 34079125, 37381005]; CTNNB1 (IntAct/BioGRID) [PMID 24550280, 34079125]; CTNND2 (IntAct) [PMID 24550280, 29144123, 30126976]; CUL3 (BioGRID) [PMID 35563538]; CXADR (BioGRID) [PMID 34079125]; CYSLTR2 (IntAct) [PMID 29144123, 30126976]; DCUN1D1 (IntAct/BioGRID) [PMID 21145461]; DCUN1D2 (BioGRID) [PMID 33961781]; DDX56 (IntAct) [PMID 23853584]; DIRAS3 (BioGRID) [PMID 34079125]; DLG4 (IntAct) [PMID 23853584]; DLK2 (IntAct) [PMID 24550280]; DMWD (IntAct/BioGRID) [PMID 19615732]; DNAAF11 (IntAct/BioGRID) [PMID 25036637, 28514442, 33961781]; DNAJC5 (BioGRID) [PMID 33957083]; DNM1L (IntAct) [PMID 24550280]; DTNA (IntAct) [PMID 26617989]; DUS2 (IntAct) [PMID 23853584]; DYRK1A (IntAct/BioGRID) [PMID 31024071, 35914814]; DYRK2 (IntAct) [PMID 32707033]; EBAG9 (BioGRID) [PMID 34079125]; ECT2 (BioGRID) [PMID 31586073]; EGLN3 (BioGRID) [PMID 26972000].
SCRIB interacts with EMX2 (IntAct) [PMID 31585087]; EN1 (BioGRID) [PMID 33961781]; ENTREP3 (IntAct) [PMID 24550280]; EP300 (BioGRID) [PMID 33742100]; EPB41L4A (BioGRID) [PMID 34079125]; EPHA7 (IntAct/BioGRID) [PMID 35384245]; EPHB2 (IntAct/BioGRID) [PMID 35384245]; ERBIN (IntAct) [PMID 23853584]; ESR2 (IntAct) [PMID 25604459]; EXOSC10 (BIND/IntAct/BioGRID/HPRD) [PMID 15231747]; EZR (IntAct/BioGRID) [PMID 29568061, 34079125]; FAAP100 (BioGRID) [PMID 33961781]; FAM163B (IntAct) [PMID 29144123, 30126976]; FASTKD5 (IntAct) [PMID 29144123, 30126976]; FBF1 (IntAct/BioGRID) [PMID 26638075]; FGFR1 (IntAct/BioGRID) [PMID 35384245]; FGFR4 (IntAct/BioGRID) [PMID 35384245]; FLOT1 (BioGRID) [PMID 34079125]; FN1 (IntAct/BioGRID) [PMID 19738201]; FOXB1 (IntAct/BioGRID) [PMID 25609649]; FOXE1 (IntAct/BioGRID) [PMID 25609649]; FOXG1 (IntAct/BioGRID) [PMID 25609649]; FOXH1 (IntAct/BioGRID) [PMID 25609649]; FOXK1 (IntAct/BioGRID) [PMID 25609649]; FOXL1 (IntAct/BioGRID) [PMID 25609649].
SCRIB interacts with FRMPD1 (IntAct) [PMID 29144123, 30126976]; FRMPD4 (IntAct) [PMID 29144123, 30126976]; GIPC1 (IntAct) [PMID 23853584]; GIT1 (IntAct/BioGRID/HPRD) [PMID 15182672, 15975580, 19041750, 26617989, 33961781, 35831314]; GIT2 (BioGRID) [PMID 33961781]; GJA1 (BioGRID) [PMID 34079125]; GJD3 (BioGRID) [PMID 34079125]; GLDC (BioGRID) [PMID 34244482]; GLYR1 (IntAct) [PMID 23853584]; GPS1 (IntAct) [PMID 29144123, 30126976]; GPS2 (IntAct) [PMID 23853584]; GRIN2B (IntAct) [PMID 29144123, 30126976]; GSK3A (BioGRID) [PMID 36779422]; GSK3B (BioGRID) [PMID 36779422]; GSN (IntAct) [PMID 23853584]; GUCY1A2 (IntAct/BioGRID) [PMID 24550280, 29144123, 30126976]; HDAC6 (BioGRID) [PMID 35676659]; HEATR5B (IntAct) [PMID 29144123, 30126976]; HIVEP1 (IntAct) [PMID 23853584]; HRAS (BioGRID) [PMID 30442766, 30639242]; HSP90AA1 (IntAct/BioGRID) [PMID 19875381]; HSPA8 (IntAct/BioGRID) [PMID 29568061, 32687490]; HTR2C (IntAct) [PMID 29144123, 30126976]; IGF1R (IntAct/BioGRID) [PMID 35384245]; IL1R2 (IntAct/BioGRID) [PMID 28514442, 33961781].
SCRIB interacts with ILF3 (IntAct) [PMID 23853584]; IRF2BP1 (BioGRID) [PMID 33961781]; IRF2BP2 (BioGRID) [PMID 33961781]; IRF2BPL (BioGRID) [PMID 33961781]; ITGA4 (BioGRID) [PMID 22623428]; KCNA4 (BioGRID) [PMID 33961781]; KCNA5 (IntAct) [PMID 24550280]; KCNB2 (IntAct) [PMID 24550280]; KCNJ12 (IntAct) [PMID 24550280, 29144123, 30126976]; KCNJ2 (IntAct) [PMID 29144123, 30126976, 32541000]; KCNJ4 (IntAct) [PMID 24550280, 29144123, 30126976]; KCNK3 (IntAct) [PMID 36012204]; KIF14 (BioGRID) [PMID 31586073]; KIF1B (BioGRID) [PMID 33961781]; KLHL13 (BioGRID) [PMID 33961781]; KLHL9 (BioGRID) [PMID 33961781]; KRAS (BioGRID) [PMID 30442766, 34079125]; LAMP1 (IntAct/BioGRID) [PMID 29568061]; LAMTOR1 (BioGRID) [PMID 34079125]; LATS1 (IntAct/DIP) [PMID 24362629]; LCK (BioGRID) [PMID 34079125]; LGALS9 (BioGRID) [PMID 31995728]; LGR4 (BioGRID) [PMID 24639526]; LMBR1L (BioGRID) [PMID 31073040]; LMO7 (BioGRID) [PMID 33961781].
SCRIB interacts with LNX1 (IntAct) [PMID 24550280]; LPP (HPRD) [PMID 16137684]; LRIG1 (IntAct/BioGRID) [PMID 28514442, 33961781]; LRRC1 (BioGRID) [PMID 33961781]; LRRC27 (IntAct/BioGRID) [PMID 28514442, 33961781]; LRRC40 (BioGRID) [PMID 33961781]; LRRCC1 (IntAct) [PMID 23853584]; LRRK2 (IntAct) [PMID 31046837]; LRSAM1 (BioGRID) [PMID 33961781]; LYN (BioGRID) [PMID 34079125]; MAB21L2 (IntAct/BioGRID) [PMID 30833792]; MAP3K3 (IntAct) [PMID 14743216, 23853584]; MAPK1 (IntAct) [PMID 20622900]; MAPK12 (IntAct/BioGRID) [PMID 24550280, 29144123, 30126976]; MAPK3 (IntAct/BioGRID) [PMID 20622900]; MAPK9 (IntAct) [PMID 23853584]; MARCKS (BioGRID) [PMID 34079125]; MARK1 (IntAct/DIP) [PMID 24362629]; MCC (IntAct/BioGRID) [PMID 19555689, 29144123, 30126976, 33961781]; MED4 (IntAct/BioGRID) [PMID 25281560]; MET (IntAct) [PMID 24550280]; MKI67 (IntAct/BioGRID) [PMID 26949251]; MOV10 (BioGRID) [PMID 22658674]; MST1 (IntAct/DIP) [PMID 24362629]; MUSK (BioGRID) [PMID 20463225].
SCRIB interacts with MYC (BioGRID) [PMID 29467282]; NAA40 (BioGRID) [PMID 33916271]; NEK1 (BioGRID) [PMID 33961781]; NET1 (IntAct) [PMID 24550280, 29144123, 30126976]; NKRF (IntAct) [PMID 23853584]; NOS1AP (BioGRID) [PMID 33961781]; NR2E1 (IntAct) [PMID 24550280]; NRAS (BioGRID) [PMID 30442766]; NTRK1 (IntAct/BioGRID) [PMID 25921289, 35384245]; NTRK3 (IntAct/BioGRID) [PMID 35384245]; NUPR1 (BioGRID) [PMID 32780723]; NXF1 (BioGRID) [PMID 22658674]; NXPE2 (IntAct) [PMID 24550280]; OBSL1 (BioGRID) [PMID 24711643]; OCLN (BioGRID) [PMID 34079125]; OGT (BioGRID) [PMID 32994395]; OR5F1 (IntAct) [PMID 29144123, 30126976]; OTULIN (BioGRID) [PMID 37589075]; P4HA3 (IntAct/BioGRID) [PMID 28514442]; PAK1 (IntAct/BioGRID) [PMID 31980649, 33961781, 35831314]; PAK2 (BioGRID) [PMID 33961781, 35271311]; PARD3 (BioGRID) [PMID 34079125]; PARP1 (BioGRID) [PMID 35013556]; PATZ1 (BioGRID) [PMID 33961781]; PHLPP1 (IntAct/BioGRID) [PMID 19615732, 21701506, 24145035, 33397691, 33961781].
SCRIB interacts with PIAS3 (IntAct) [PMID 23853584]; PIGR (BioGRID) [PMID 34638806]; PIK3R1 (IntAct) [PMID 23853584]; PIK3R2 (IntAct) [PMID 23853584]; PIP4K2A (BioGRID) [PMID 33961781]; PIP4K2B (BioGRID) [PMID 33961781]; PIP4K2C (BioGRID) [PMID 33961781]; PKHD1 (BioGRID) [PMID 34079125]; PKP4 (IntAct/BioGRID) [PMID 24550280, 29144123, 30126976]; PLEKHA4 (BioGRID) [PMID 31091453]; PPHLN1 (BioGRID) [PMID 33961781]; PPP1CA (IntAct/BioGRID) [PMID 26186194, 27880917, 28514442, 33961781]; PPP1CB (IntAct/BioGRID) [PMID 26496610, 27880917]; PPP1CC (IntAct/BioGRID) [PMID 24366813, 26186194, 26617989, 27880917, 28514442, 30344098 and 1 more]; PPP1R3A (BioGRID) [PMID 24366813]; PRDX5 (IntAct) [PMID 29144123, 30126976]; PRKAA1 (BioGRID) [PMID 33961781]; PRKAB1 (BioGRID) [PMID 33961781]; PRKAB2 (BioGRID) [PMID 33961781]; PRKAG1 (BioGRID) [PMID 33961781]; PRKAG2 (BioGRID) [PMID 33961781]; PRKCA (BioGRID) [PMID 20622900]; PRKN (BioGRID) [PMID 35256949, 35509820, 35987950]; PRKRA (IntAct) [PMID 23853584]; PTGDR (IntAct) [PMID 29144123, 30126976].
SCRIB interacts with RAB11A (BioGRID) [PMID 37232246]; RAB35 (BioGRID) [PMID 34079125]; RAB5A (BioGRID) [PMID 34079125]; RAC1 (BioGRID) [PMID 31871319]; RAC2 (BioGRID) [PMID 31871319]; RAC3 (BioGRID) [PMID 31871319]; RALBP1 (IntAct) [PMID 24550280, 29144123, 30126976]; RBM23 (IntAct/BioGRID) [PMID 26186194, 28514442, 33961781]; RHOA (BioGRID) [PMID 31871319]; RHOB (BioGRID) [PMID 31871319, 34079125]; RHOC (BioGRID) [PMID 31871319]; RHOD (BioGRID) [PMID 31871319]; RHOF (BioGRID) [PMID 31871319]; RHOG (BioGRID) [PMID 31871319]; RHOH (BioGRID) [PMID 31871319]; RHOJ (BioGRID) [PMID 31871319]; RHOQ (BioGRID) [PMID 31871319]; RHOU (BioGRID) [PMID 31871319]; RHOV (BioGRID) [PMID 31871319]; RICTOR (BioGRID) [PMID 35973513]; RND1 (BioGRID) [PMID 31871319]; RND2 (BioGRID) [PMID 31871319]; RND3 (BioGRID) [PMID 31871319]; RNF123 (BioGRID) [PMID 29676528]; RNF144A (BioGRID) [PMID 29212245].
SCRIB interacts with RNF146 (BioGRID) [PMID 27521426]; RNF213 (IntAct/BioGRID) [PMID 30833792]; RNF43 (BioGRID) [PMID 34702444]; RNPS1 (BioGRID) [PMID 33961781]; RPRD1B (IntAct) [PMID 24550280]; RPS6KA1 (IntAct) [PMID 29144123, 30126976]; RPS6KA2 (IntAct/BioGRID) [PMID 29144123, 30126976, 31678930]; RPS6KA3 (BioGRID) [PMID 31678930]; RUFY1 (BioGRID) [PMID 36282215]; RYBP (IntAct/BioGRID) [PMID 34316702]; SDHB (IntAct) [PMID 23853584]; SETD2 (BioGRID) [PMID 33961781]; SF3B3 (BioGRID) [PMID 33961781]; SFN (IntAct/BioGRID) [PMID 36931259]; SHKBP1 (BioGRID) [PMID 33961781]; SHMT2 (BioGRID) [PMID 22658674]; SIRT6 (BioGRID) [PMID 34244565]; SLC14A1 (IntAct) [PMID 29144123, 30126976]; SLC15A5 (IntAct) [PMID 24550280, 29144123, 30126976]; SLC16A3 (IntAct) [PMID 29144123, 30126976]; SLC16A7 (IntAct) [PMID 29144123, 30126976]; SLC4A4 (IntAct) [PMID 24550280]; SLC4A7 (IntAct) [PMID 29144123, 30126976]; SLC6A12 (IntAct) [PMID 21525870, 24550280]; SLCO1C1 (IntAct) [PMID 24550280].
SCRIB interacts with SLTM (BioGRID) [PMID 33961781]; SLX4 (IntAct) [PMID 19596235]; SNCA (BioGRID) [PMID 36634849]; SNTA1 (IntAct) [PMID 26617989]; SNTB2 (IntAct) [PMID 26617989]; SON (IntAct) [PMID 23853584]; SSTR3 (BioGRID) [PMID 19071123]; STARD8 (IntAct) [PMID 24550280]; STAU1 (IntAct) [PMID 23853584]; STAU2 (IntAct) [PMID 23853584]; STIP1 (BioGRID) [PMID 33239621]; STK11 (DIP) [PMID 24362629]; STRBP (IntAct) [PMID 23853584]; STX4 (BioGRID/HPRD) [PMID 18793635, 34079125]; STX6 (BioGRID) [PMID 34079125]; STX7 (BioGRID) [PMID 34079125]; STYK1 (IntAct/BioGRID) [PMID 35384245]; SUGT1 (BioGRID) [PMID 33961781]; TANC1 (IntAct) [PMID 29144123, 30126976]; TARBP2 (IntAct) [PMID 23853584]; TAX1BP3 (IntAct) [PMID 23853584]; TBC1D8 (IntAct) [PMID 29144123, 30126976]; TGFBR1 (BIND) [PMID 15761153]; TGFBR2 (BIND) [PMID 15761153]; TGOLN2 (IntAct/BioGRID) [PMID 29568061, 35696571].
SCRIB interacts with TGS1 (IntAct/BioGRID) [PMID 26496610]; TIPARP (BioGRID) [PMID 35439318]; TJP2 (IntAct/BioGRID/HPRD) [PMID 15975580, 33961781, 34079125]; TMEM17 (IntAct/BioGRID) [PMID 26638075]; TMIGD1 (IntAct) [PMID 24550280]; TRAF7 (BioGRID) [PMID 33961781]; TRIM25 (IntAct) [PMID 23853584]; TRIM28 (BioGRID) [PMID 29955894]; TRIM67 (BioGRID) [PMID 36215168]; TRIP6 (IntAct/HPRD) [PMID 16137684]; TSG101 (IntAct) [PMID 19549727]; TSHR (BIND/IntAct/BioGRID) [PMID 15775968]; TUBA1A (IntAct) [PMID 27291054]; TUBB3 (IntAct) [PMID 27291054]; UBE3A (IntAct/BioGRID) [PMID 11027293, 16482544]; UTRN (IntAct) [PMID 26617989]; VCAM1 (IntAct/BioGRID) [PMID 19738201, 22623428]; VEPH1 (IntAct) [PMID 29144123, 30126976]; VIM (BioGRID) [PMID 33961781]; VIRMA (BioGRID) [PMID 29507755]; VPS11 (IntAct/BioGRID) [PMID 26496610]; VWCE (IntAct) [PMID 24550280]; WTIP (IntAct) [PMID 29144123, 30126976]; WWTR1 (IntAct) [PMID 22078877, 29144123, 30126976]; XKR4 (IntAct) [PMID 29144123, 30126976].
SCRIB interacts with YAP1 (IntAct) [PMID 29144123, 30126976]; YWHAB (IntAct/BioGRID) [PMID 36931259]; YWHAG (IntAct/BioGRID) [PMID 36931259]; YWHAH (IntAct/BioGRID) [PMID 36931259]; YWHAQ (IntAct/BioGRID) [PMID 36931259]; YWHAZ (IntAct/BioGRID) [PMID 36931259]; ZBTB17 (IntAct) [PMID 23853584]; ZBTB44 (IntAct/BioGRID) [PMID 26186194, 28514442]; ZDHHC5 (IntAct) [PMID 31402609]; ZFPL1 (BioGRID) [PMID 34079125]; ZKSCAN8 (BioGRID) [PMID 33961781]; ZMYM2 (IntAct) [PMID 23853584]; ZNF219 (BioGRID) [PMID 33961781]; ZNF263 (IntAct/BioGRID) [PMID 28514442, 33961781]; ZNF316 (BioGRID) [PMID 33961781]; ZNF317 (BioGRID) [PMID 33961781]; ZNF446 (BioGRID) [PMID 33961781]; ZNF449 (BioGRID) [PMID 33961781]; ZNF483 (BioGRID) [PMID 33961781]; ZNF563 (IntAct) [PMID 24550280]; ZNF592 (BioGRID) [PMID 33961781]; ZNF628 (BioGRID) [PMID 33961781]; ZNF638 (BioGRID) [PMID 33961781]; ZNF697 (BioGRID) [PMID 33961781]; ZNF7 (BioGRID) [PMID 33961781].
SCRIB interacts with ZNF768 (BioGRID) [PMID 33961781]; ZNF777 (BioGRID) [PMID 33961781]; ZRANB1 (BioGRID) [PMID 35944360]; ZSWIM1 (IntAct) [PMID 24550280].
SCRIB is in a complex with APC (CORUM) [PMID 16611247]; ARHGEF7 (CORUM) [PMID 15182672, 18716323, 22179838]; DLG1 (IntAct) [PMID 14681455, 23397623, 32411799, 32697665]; DLG2 (IntAct) [PMID 14681455, 23397623, 32411799, 32697665]; DLG3 (IntAct) [PMID 14681455, 23397623, 32411799, 32697665]; DLG4 (IntAct) [PMID 14681455, 23397623, 32411799, 32697665]; DLG5 (IntAct) [PMID 14681455, 23397623, 28169360, 32411799, 32697665]; GIT1 (CORUM) [PMID 15182672, 18716323, 22179838]; LLGL1 (IntAct) [PMID 14681455, 23397623, 28169360, 32411799, 32697665]; LLGL2 (IntAct/CORUM) [PMID 14681455, 16791850, 23397623, 28169360, 32411799]; NOS1AP (CORUM) [PMID 22179838]; PAK1 (CORUM) [PMID 18716323, 22179838]; VANGL1 (CORUM) [PMID 22179838]; VANGL2 (CORUM) [PMID 16791850].